Organism: Mus musculus
Source: CellMarker 2.0
Tissue: Hippocampus
Condition: normal

Marker genes (2):
- Lamp5 (lysosomal-associated membrane protein family, member 5): experiment (PMID 33469025)
- Vip (vasoactive intestinal polypeptide): experiment (PMID 33469025)

Cell type: Non-MGE(Medial ganglionic eminence)-derived interneuron, Hippocampus
Papers: A spatially resolved brain region- and cell type-specific isoform atlas of the postnatal mouse brain. Nature communications 2021 (PMID 33469025)
